negative regulation of vascular smooth muscle cell differentiation involved in phenotypic switching
Homo sapiens, miEAA, miRPathDB GO Biological process mature

microRNAs (3):
hsa-miR-140-5p, hsa-miR-26a-5p, hsa-miR-877-3p
